Organism: Canis lupus familiaris
Source: Gene Ontology annotations
Aspect: biological process
Evidence codes: IBA biological aspect of ancestor; IEA electronic annotation

Genes annotated directly (1):
- EPS8L3 (EPS8 signaling adaptor L3): involved in, IBA; IEA

Genes annotated directly: involved in, IEA (8):
COBL, DEF8, EPS8, EPS8L1, EPS8L2, HRAS, NDEL1, PLEKHM1

GO term: positive regulation of ruffle assembly
Any process that activates or increases the frequency, rate or extent of ruffle assembly.
Identifier: GO:1900029
Synonyms: positive regulation of membrane ruffle formation; positive regulation of membrane ruffling; up regulation of membrane ruffle formation; up regulation of membrane ruffling
Parent terms: is a positive regulation of plasma membrane bounded cell projection assembly; is a regulation of ruffle assembly
Regulates: positively regulates ruffle assembly
